# TMEM250

Organism: Homo sapiens
Source: miEAA, miRTarBase mature

microRNAs (27):
hsa-miR-504-3p, hsa-miR-143-5p, hsa-miR-6879-3p, hsa-miR-5007-5p, hsa-miR-6773-3p, hsa-miR-548c-3p, hsa-miR-942-3p, hsa-miR-122-5p, hsa-miR-1911-3p, hsa-miR-652-3p, hsa-miR-6499-3p, hsa-miR-6722-5p, hsa-miR-4684-5p, hsa-miR-3675-3p, hsa-miR-3664-5p, hsa-miR-1304-3p, hsa-miR-4639-3p, hsa-miR-4797-5p, hsa-miR-1226-3p, hsa-miR-6794-3p, hsa-miR-3135b, hsa-miR-3940-3p, hsa-miR-4733-3p, hsa-miR-5698, hsa-miR-3652,
hsa-miR-4430, hsa-miR-215-3p
